GO term: maintenance of protein localization in endoplasmic reticulum
Species: Macaca mulatta
Database: Gene Ontology annotations
Description: Any process in which a protein is maintained in the endoplasmic reticulum and prevented from moving elsewhere. These include sequestration within the endoplasmic reticulum, protein stabilization to prevent transport elsewhere and the active retrieval of proteins that escape the endoplasmic reticulum.
Identifier: GO:0035437
Synonyms: maintenance of protein localisation in endoplasmic reticulum; maintenance of protein localization in ER; maintenance of protein location in endoplasmic reticulum; maintenance of protein location in ER; protein-endoplasmic reticulum retention; protein-ER retention
Parent terms: is a maintenance of protein localization in organelle; part of protein localization to endoplasmic reticulum
Child terms with annotated genes: protein retention in ER lumen (6); SREBP-SCAP complex retention in endoplasmic reticulum (2)
Aspect: biological process
Evidence codes: IEA electronic annotation

Genes annotated directly (3):
- RER1 (retention in endoplasmic reticulum sorting receptor 1): involved in, IEA
- HSPA5 (heat shock protein family A (Hsp70) member 5): involved in, IEA
- KDELR2 (KDEL endoplasmic reticulum protein retention receptor 2): involved in, IEA

Further genes annotated to more specific terms (6):
- ERLEC1 (endoplasmic reticulum lectin 1)
- OS9 (OS9 endoplasmic reticulum lectin)
- INSIG1 (insulin induced gene 1)
- INSIG2 (insulin induced gene 2)
- KDELR1 (KDEL endoplasmic reticulum protein retention receptor 1)
- KDELR3 (KDEL endoplasmic reticulum protein retention receptor 3)
